Organism: Caenorhabditis elegans
Source: WormEnrichr library GO Biological Process 2018
Set type: genes annotated to a Gene Ontology biological process

Genes (12):
sucl-2 fum-1 mdh-2 haao-1 mdh-1 F25H9.7 C25G4.2 C01G10.7 dhfr-1 got-1.2 sucl-1 men-1

Gene set: dicarboxylic acid metabolic process (GO:0043648)
